# mitochondrial DNA depletion syndrome 6

Organism: Xenopus tropicalis
Source: Alliance of Genome Resources disease annotations
Evidence codes: IEA electronic annotation

A mitochondrial DNA depletion syndrome that is characterized by infantile onset of progressive liver failure, often leading to death in the first year of life, and has material basis in autosomal recessive inheritance of homozygous or compound heterozygous mutation in the mitochondrial inner membrane protein MPV17 gene on chromosome 2p23.

Associated genes (4):
- mpv17l2 (MPV17 mitochondrial membrane protein-like 2): implicated via orthology, IEA based on SYM1 (Sce)
- mpv17 (mitochondrial inner membrane protein MPV17): implicated via orthology, IEA based on MPV17 (Hsa), Mpv17 (Dme), SYM1 (Sce)
- mpv17l (MPV17 mitochondrial membrane protein-like): implicated via orthology, IEA based on SYM1 (Sce)
- LOC100497159 (mpv17-like protein 2): implicated via orthology, IEA based on SYM1 (Sce)

Identifier: DOID:0080125
Synonyms: mitochondrial DNA depletion syndrome 6 (hepatocerebral type); MPV17-associated hepatocerebral MDS; MPV17-related hepatocerebral mitochondrial DNA depletion syndrome; MPV17-RELATED MITOCHONDRIAL DNA MAINTENANCE DEFECT; MTDPS6; Navajo familial neurogenic arthropathy
Parent terms: is a autosomal recessive disease; is a mitochondrial DNA depletion syndrome; is a liver disease; is a peripheral nervous system disease; is a Nervous System Heredodegenerative Disorders
